# NCOA1

Organism: Homo sapiens
Source: Enrichr library Transcription Factor PPIs
Set type: proteins that physically interact with the named protein or belong to its complex

Genes (89):
- AHR (aryl hydrocarbon receptor)
- ANIB1 (aneurysm, intracranial berry 1)
- AR (androgen receptor)
- ARNT (aryl hydrocarbon receptor nuclear translocator)
- BCL3 (BCL3 transcription coactivator)
- CARM1 (coactivator associated arginine methyltransferase 1)
- CCND1 (cyclin D1)
- CDK1 (cyclin dependent kinase 1)
- CDK2 (cyclin dependent kinase 2)
- CEBPG (CCAAT enhancer binding protein gamma)
- CIITA (class II major histocompatibility complex transactivator)
- CLPB (ClpB family mitochondrial disaggregase)
- COPS5 (COP9 signalosome subunit 5)
- CREBBP (CREB binding lysine acetyltransferase)
- DDX17 (DEAD-box helicase 17)
- DDX5 (DEAD-box helicase 5)
- EP300 (EP300 lysine acetyltransferase)
- ESR1 (estrogen receptor 1)
- ESR2 (estrogen receptor 2)
- ESRRA (estrogen related receptor alpha)
- ESRRG (estrogen related receptor gamma)
- FOS (Fos proto-oncogene, AP-1 transcription factor subunit)
- FOXA2 (forkhead box A2)
- GRIP1 (glutamate receptor interacting protein 1)
- GSK3B (glycogen synthase kinase 3 beta)
- GTF2B (general transcription factor IIB)
- HIF1A (hypoxia inducible factor 1 subunit alpha)
- HNF4A (hepatocyte nuclear factor 4 alpha)
- JUN (Jun proto-oncogene, AP-1 transcription factor subunit)
- KANK2 (KN motif and ankyrin repeat domains 2)
- KAT2B (lysine acetyltransferase 2B)
- MAPK1 (mitogen-activated protein kinase 1)
- MAPK14 (mitogen-activated protein kinase 14)
- MAPK3 (mitogen-activated protein kinase 3)
- MAPKAPK2 (MAPK activated protein kinase 2)
- MYOD1 (myogenic differentiation 1)
- NCOA2 (nuclear receptor coactivator 2)
- NCOA3 (nuclear receptor coactivator 3)
- NCOA6 (nuclear receptor coactivator 6)
- NCOR1 (nuclear receptor corepressor 1)
- NFKB1 (nuclear factor kappa B subunit 1)
- NKX2-1 (NK2 homeobox 1)
- NR1H4 (nuclear receptor subfamily 1 group H member 4)
- NR1I2 (nuclear receptor subfamily 1 group I member 2)
- NR1I3 (nuclear receptor subfamily 1 group I member 3)
- NR2F1 (nuclear receptor subfamily 2 group F member 1)
- NR2F6 (nuclear receptor subfamily 2 group F member 6)
- NR3C1 (nuclear receptor subfamily 3 group C member 1)
- NR4A1 (nuclear receptor subfamily 4 group A member 1)
- NR5A1 (nuclear receptor subfamily 5 group A member 1)
- NRIP1 (nuclear receptor interacting protein 1)
- PGR (progesterone receptor)
- PPARA (peroxisome proliferator activated receptor alpha)
- PPARD (peroxisome proliferator activated receptor delta)
- PPARG (peroxisome proliferator activated receptor gamma)
- PPARGC1A (PPARG coactivator 1 alpha)
- PRMT1 (protein arginine methyltransferase 1)
- PRMT2 (protein arginine methyltransferase 2)
- PSMB9 (proteasome 20S subunit beta 9)
- RARA (retinoic acid receptor alpha)
- RARB (retinoic acid receptor beta)
- RARG (retinoic acid receptor gamma)
- RBBP6 (RB binding protein 6, ubiquitin ligase)
- RORA (RAR related orphan receptor A)
- RORB (RAR related orphan receptor B)
- RXRA (retinoid X receptor alpha)
- RXRB (retinoid X receptor beta)
- SFN (stratifin)
- SMARCA4 (SWI/SNF related BAF chromatin remodeling complex subunit ATPase 4)
- SMARCE1 (SWI/SNF related BAF chromatin remodeling complex subunit E1)
- SNW1 (SNW domain containing 1)
- SRA1 (steroid receptor RNA activator 1)
- STAT3 (signal transducer and activator of transcription 3)
- STAT5A (signal transducer and activator of transcription 5A)
- STAT6 (signal transducer and activator of transcription 6)
- SUMO1 (small ubiquitin like modifier 1)
- TBP (TATA-box binding protein)
- TEAD1 (TEA domain transcription factor 1)
- TEAD2 (TEA domain transcription factor 2)
- THRA (thyroid hormone receptor alpha)
- THRB (thyroid hormone receptor beta)
- TRIM21 (tripartite motif containing 21)
- TRIM24 (tripartite motif containing 24)
- TRIP4 (thyroid hormone receptor interactor 4)
- UBC (ubiquitin C)
- UBE2L3 (ubiquitin conjugating enzyme E2 L3)
- VDR (vitamin D receptor)
- YWHAH (tyrosine 3-monooxygenase/tryptophan 5-monooxygenase activation protein eta)
- YWHAQ (tyrosine 3-monooxygenase/tryptophan 5-monooxygenase activation protein theta)
